# positive regulation of hepatocyte growth factor receptor signaling pathway

Organism: Mus musculus
Source: Gene Ontology annotations
Aspect: biological process
Evidence codes: IBA biological aspect of ancestor; IEA electronic annotation; ISO sequence orthology

Any process that activates or increases the frequency, rate or extent of hepatocyte growth factor receptor signaling pathway.

Genes annotated directly (1):
- Esm1 (endothelial cell-specific molecule 1): involved in, IBA; IEA; ISO

Identifier: GO:1902204
Synonyms: activation of HGF receptor signaling pathway; activation of HGF receptor signalling pathway; positive regulation of HGF receptor signaling pathway; positive regulation of HGF receptor signalling pathway; up regulation of hepatocyte growth factor receptor signaling pathway; up regulation of HGF receptor signaling pathway
Parent terms: is a positive regulation of signal transduction; is a regulation of hepatocyte growth factor receptor signaling pathway
Regulates: positively regulates hepatocyte growth factor receptor signaling pathway
